Cell type: early Megakaryocyte (MK), bonemarrow pelvis
Species: Homo sapiens
Database: Human Reference Atlas ASCT+B tables
Located in: Bone marrow
Organ: bonemarrow pelvis

Gene markers (5):
- CAVIN2 (caveolae associated protein 2)
- FCER1A (Fc epsilon receptor Ia)
- GATA2 (GATA binding protein 2)
- PDLIM1 (PDZ and LIM domain 1)
- PLEK (pleckstrin)

Protein markers (5):
CD61+, CD41lo, CXCL4+, CD42b+, CD32lo
